Organism: Caenorhabditis elegans
Source: Alliance of Genome Resources curated wild-type expression

Genes expressed here (1):
- egl-17 (uncharacterized protein): (Nematoda Life Stage, in situ reporter) PMID:10373307

Structure: PChR
Hypodermal cell of postcloacal sensilla in male
Identifier: WBbt:0004391
Parent terms: is a hypodermal cell; part of cloacal ganglion; part of postcloacal sensillum right
